P05915 Opioid proenkephalin pathway
Homo sapiens, miEAA, miRWalk Pathways mature

microRNAs (4):
- hsa-let-7b-5p
- hsa-miR-124-3p
- hsa-miR-34a-5p
- hsa-miR-98-5p
